Gene set: BL7865 (RAPGEF1)
Species: Homo sapiens
Database: Harmonizome dataset NURSA Protein Complexes
Set type: protein complex
Association: protein-protein complex associations by identification of protein in complex recovered using IP-MS
Measurement: protein complex by immuno-precipitation followed by mass spectrometry

Genes (44):
ACTG2, CAV2, CRBN, DARS1, DLAT, DLST, FHL3, GCN1, H2AC7, HSPA1B, HSPA2, HSPA5, HSPA6, HSPA8, HSPB1, MON2, NKAIN4, NOL6, NPM1, NUMA1, PARP1, PCMT1, PDHX, PRDX1, PRPF4,
PRPF40A, RAPGEF1, SF3A3, SMARCE1, TCOF1, TJP2, TOP2A, TRIM33, TUBA1C, TUBA3E, TUBA8, TUBB, TUBB2A, TUBB4B, TUBB6, TUBB7P, UBQLN4, VIM, ZNF304
